Organism: Homo sapiens
Source: miEAA, MNDR precursor

microRNAs (1):
- hsa-mir-155

microRNA set: Chronic inflammatory demyelinating polyradiculoneuropathy
